cochlear disease
Homo sapiens, Alliance of Genome Resources disease annotations

Pathological processes of the snail-like structure (COCHLEA) of the inner ear (LABYRINTH) which can involve its nervous tissue, blood vessels, or fluid (ENDOLYMPH).

Identifier: DOID:5463
Synonyms: cochlear diseases
Parent terms: is a inner ear disease
Evidence codes: IAGP association of genotype and phenotype; IEA electronic annotation

Associated genes (5):
- IL1B (interleukin 1 beta): marker via orthology, IEA based on Il1b (Rno)
- IL6 (interleukin 6): marker via orthology, IEA based on Il6 (Rno)
- SLC17A8 (solute carrier family 17 member 8): marker via orthology, IEA based on Slc17a8 (Rno)
- SLC26A4 (solute carrier family 26 member 4): implicated, IAGP PMID:11317356
- TNF (tumor necrosis factor): marker via orthology, IEA based on Tnf (Rno)
